artery development (GO:0060840)
Homo sapiens, miEAA, GO Annotations indirect mature

microRNAs (187):
hsa-miR-6890-3p, hsa-miR-6875-3p, hsa-miR-17-5p, hsa-miR-135a-5p, hsa-miR-545-5p, hsa-miR-8060, hsa-miR-20b-5p, hsa-miR-4799-5p, hsa-miR-7-5p, hsa-miR-6846-5p, hsa-miR-567, hsa-miR-7157-5p, hsa-miR-181d-5p, hsa-miR-203a-3p, hsa-miR-6873-3p, hsa-miR-5047, hsa-miR-4263, hsa-miR-300, hsa-miR-27a-3p, hsa-miR-19b-3p, hsa-miR-361-3p, hsa-miR-1224-5p, hsa-miR-7114-5p, hsa-miR-511-3p, hsa-miR-5004-5p,
hsa-miR-548c-3p, hsa-miR-296-5p, hsa-miR-576-5p, hsa-miR-335-5p, hsa-miR-6887-3p, hsa-miR-106b-5p, hsa-miR-6749-3p, hsa-miR-369-3p, hsa-miR-5088-3p, hsa-miR-4761-5p, hsa-miR-6848-5p, hsa-miR-3927-3p, hsa-miR-93-5p, hsa-miR-637, hsa-miR-5011-5p, hsa-miR-26b-5p, hsa-miR-4505, hsa-miR-329-5p, hsa-miR-6509-5p, hsa-miR-181a-5p, hsa-miR-1304-5p, hsa-miR-4697-5p, hsa-miR-4768-5p, hsa-miR-92b-3p, hsa-miR-297,
hsa-miR-141-3p, hsa-miR-190a-3p, hsa-miR-140-3p, hsa-miR-302b-5p, hsa-miR-100-3p, hsa-miR-944, hsa-miR-6833-3p, hsa-miR-3615, hsa-miR-30b-5p, hsa-miR-128-3p, hsa-miR-5692b, hsa-miR-4692, hsa-miR-302c-3p, hsa-miR-548e-3p, hsa-miR-4464, hsa-miR-6756-3p, hsa-miR-92a-3p, hsa-miR-455-5p, hsa-miR-4282, hsa-miR-29b-1-5p, hsa-miR-6867-5p, hsa-miR-210-3p, hsa-miR-6795-3p, hsa-miR-32-5p, hsa-miR-4712-5p,
hsa-miR-19a-3p, hsa-miR-942-5p, hsa-miR-2054, hsa-miR-4716-5p, hsa-miR-6881-3p, hsa-miR-381-3p, hsa-miR-93-3p, hsa-miR-7160-5p, hsa-miR-130a-3p, hsa-miR-103a-3p, hsa-miR-4693-5p, hsa-miR-215-5p, hsa-miR-6773-5p, hsa-miR-577, hsa-miR-7854-3p, hsa-miR-4310, hsa-miR-6893-5p, hsa-miR-103a-2-5p, hsa-miR-4684-5p, hsa-miR-770-5p, hsa-miR-200c-3p, hsa-miR-7110-3p, hsa-miR-5087, hsa-miR-3127-3p, hsa-miR-98-3p,
hsa-miR-125b-1-3p, hsa-miR-4751, hsa-miR-153-3p, hsa-miR-129-5p, hsa-miR-6736-3p, hsa-miR-181b-5p, hsa-miR-4753-5p, hsa-miR-4514, hsa-miR-6516-5p, hsa-miR-6831-5p, hsa-miR-548ar-3p, hsa-miR-490-5p, hsa-miR-5787, hsa-miR-302d-5p, hsa-let-7f-1-3p, hsa-miR-192-5p, hsa-miR-8080, hsa-miR-4690-5p, hsa-miR-548a-3p, hsa-let-7a-3p, hsa-miR-6826-3p, hsa-miR-4659a-3p, hsa-miR-6787-3p, hsa-miR-4666a-3p, hsa-miR-384,
hsa-miR-20a-5p, hsa-miR-10a-5p, hsa-miR-5571-5p, hsa-miR-519d-3p, hsa-miR-100-5p, hsa-miR-128-2-5p, hsa-miR-5692c, hsa-miR-4731-5p, hsa-miR-6780a-3p, hsa-miR-21-5p, hsa-miR-5582-3p, hsa-miR-1237-5p, hsa-miR-4748, hsa-miR-498-5p, hsa-miR-6724-5p, hsa-miR-7154-5p, hsa-miR-27b-3p, hsa-miR-4772-3p, hsa-miR-196a-5p, hsa-miR-181c-5p, hsa-miR-6134, hsa-miR-4488, hsa-miR-1277-5p, hsa-miR-940, hsa-miR-128-1-5p,
hsa-miR-101-3p, hsa-miR-1301-3p, hsa-miR-561-5p, hsa-miR-6800-3p, hsa-miR-1227-3p, hsa-let-7b-3p, hsa-miR-99a-5p, hsa-miR-550b-3p, hsa-miR-892c-3p, hsa-miR-3685, hsa-miR-23b-3p, hsa-miR-6830-5p, hsa-miR-194-5p, hsa-miR-548f-3p, hsa-miR-6808-5p, hsa-miR-7156-3p, hsa-miR-135b-5p, hsa-miR-1304-3p, hsa-miR-4659b-3p, hsa-miR-4326, hsa-miR-574-5p, hsa-miR-452-5p, hsa-miR-374a-5p, hsa-miR-548az-3p, hsa-miR-6817-3p,
hsa-miR-4676-3p, hsa-miR-6800-5p, hsa-miR-6877-5p, hsa-miR-126-3p, hsa-miR-134-3p, hsa-miR-5189-3p, hsa-miR-4451, hsa-miR-107, hsa-miR-196b-5p, hsa-miR-374b-5p, hsa-miR-221-3p, hsa-miR-6802-5p
